Organism: Mus musculus
Source: miEAA, miRWalk GO mature

microRNAs (34):
- mmu-let-7b-5p
- mmu-miR-103-3p
- mmu-miR-106b-5p
- mmu-miR-10a-5p
- mmu-miR-124-3p
- mmu-miR-128-3p
- mmu-miR-134-5p
- mmu-miR-136-5p
- mmu-miR-137-3p
- mmu-miR-149-5p
- mmu-miR-15a-5p
- mmu-miR-17-5p
- mmu-miR-181a-5p
- mmu-miR-181b-5p
- mmu-miR-19b-3p
- mmu-miR-21a-5p
- mmu-miR-221-3p
- mmu-miR-223-3p
- mmu-miR-24-3p
- mmu-miR-26a-5p
- mmu-miR-297a-5p
- mmu-miR-29b-3p
- mmu-miR-301b-3p
- mmu-miR-30e-5p
- mmu-miR-324-3p
- mmu-miR-340-5p
- mmu-miR-34b-5p
- mmu-miR-362-5p
- mmu-miR-425-5p
- mmu-miR-541-5p
- mmu-miR-574-5p
- mmu-miR-758-3p
- mmu-miR-7b-5p
- mmu-miR-9-5p

microRNA set: GO0008017 microtubule binding
